microRNA set: transmission of nerve impulse
Species: Homo sapiens
Database: miEAA, miRPathDB GO Biological process mature

microRNAs (2):
- hsa-miR-4791
- hsa-miR-3201
